Organism: Danio rerio
Source: Alliance of Genome Resources disease annotations
Evidence codes: IEA electronic annotation

Associated genes (3):
- casp3a (caspase 3, apoptosis-related cysteine peptidase a): marker via orthology, IEA based on Casp3 (Rno)
- casp3b (caspase 3, apoptosis-related cysteine peptidase b): marker via orthology, IEA based on Casp3 (Rno)
- gpx3 (glutathione peroxidase 3): marker via orthology, IEA based on Gpx3 (Rno)

Disease: spermatic cord torsion
The twisting of the SPERMATIC CORD due to an anatomical abnormality that left the TESTIS mobile and dangling in the SCROTUM. The initial effect of testicular torsion is obstruction of venous return. Depending on the duration and degree of cord rotation, testicular symptoms range from EDEMA to interrupted arterial flow and testicular pain. If blood flow to testis is absent for 4 to 6 h, SPERMATOGENESIS may be permanently lost.
Identifier: DOID:11996
Synonyms: spermatic cord torsions; testicular torsion; testicular torsions; torsion of testicle; torsion of testicular cord; torsion of testis
Parent terms: is a testicular disease; is a male reproductive system disease
